Organism: Homo sapiens
Source: ChEA3 tissue library, osteoblast
Content: genes co-expressed with the factor in samples of this tissue

Co-expressed genes (300):
NDUFAF8, TPGS1, ALKBH7, PTPMT1, SLC2A4, H2BC9, RPL31, PTRHD1, ARIH2OS, RPL41, ZNF428, TMEM160, GPM6A, RP11-570L14.1, TZMP1, ITGA2B, RP11-44M6.3, NDUFB1, C22orf39, H2AC25, RP11-820K3.3, NICOL1, AC090498.1, TRPM6, C12orf57,
UQCR11, ZNHIT1, RPS17, GCHFR, CFAP68, SELENOH, RP3-499B10.3, TRAPPC5, C5orf63, PECAM1, PET100, FMC1, IFI27L1, MED30, RPL37, NDUFA2, HES2, MRPL57, ZNF3, AAMDC, NAA38, OXLD1, OR5BD1P, DDT, RPS27L,
RP11-380D15.2, CH17-472G23.2, SCAND1, C1orf167, CDC26, TSLIG1, DNAJC19, ACYP1, RPL17, C16orf95, LMOD3, HSCB, MRPL34, RP11-452G18.2, DSCR4, RPL36A, ROMO1, LAGE3, RPS15A, PFDN6, ZCCHC9, NDUFB3, ATP5MJ, SMIM26, RAB13,
CXCR2, RP9P, TEX101, C19orf81, AC245100.1, KIAA1210, PRAMEF33, MRPL33, SV2C, DOCK8-AS1, TRIM7, ZSWIM7, APIP, KGD4, MCRIP2, LAMTOR4, RIDA, SF3B6, HHATL, UQCC5, RPS19, MRPL41, MZT2A, RHOH, ECEL1P1,
RP11-641C17.4, SLC71A3P, OR4F17, GCNT1P5, TMEM256, AC092933.4, YBEY, CTRC, MTND2P12, NDUFA3, RBIS, ACYP2, RP11-613M5.2, ITGAE, DEMA1, SPIB, NDUFA1, BOLA2B, MRPL53, CHCHD5, PDCD2, H3C8, ATP5IF1, OR7E156P, USP17L6P,
DPM3, OTOP2, SNAPC5, EXOSC1, ATP5MK, PSMB10, HMGB1P17, PIN4, COMMD6, MRPS21, SIVA1, UQCC3, COX7C, RPS2, NDUFC1, CATIP, MRPL13, LAMTOR2, COX7B, TAAR4P, ETNPPL, EID2B, COX6B1, RPL30, BLOC1S1,
RAB44, BTBD17, OARD1, MRPL32, PNKD, RPL26, RP11-58E21.1, SURF2, HINT2, OLA1P2, NDUFB5, CMC1, MRPS17, RPS2P46, H2AJ, PFDN4, ENY2, SMDT1, TMA7, TMSB15B, OR1I1, EXOSC3, NDUFC2, RPL21, SS18L2,
WNT10A, RPL37A, PRR23C, ANAPC16, RP11-434D2.9, UBL5, KLK2, MRPS14, COX6C, LRAT, SMIM20, SLIRP, CENPW, PRR34, RP11-398J16.1, H2BC11, IGLV2-23, RPS24, LSM3, MRPS22, ANAPC11, CSKMT, B3GALT1, COA5, OAZ3,
EMC6, LKAAEAR1, MAGEA9B, GKAP1, TOMM7, SELENOK, LINC02694, RPL32, RNF7, SNRPG, CCL11, FOXA2, SYCE1L, MAGOH, PAIP2B, COX7A2, DYNLT2B, BBLN, RPS27, DMAC1, UQCRH, STKLD1, GON7, TOMM5, RP11-229P13.2,
MRPL23, MRPS18C, IGKV1D-17, TPRKB, COA6, RAB5IF, VENTXP4, ZNHIT3, DCXR, NDUFB8, KRT8P7, NDUFA11, LSM7, CTD-2026D20.3, IFI27L2, DPY30, UQCR10, TMEM78, NDUFB4, RHOV, MRPL55, UQCRB, AC241585.1, RPP21, ATP5F1E,
ELOB, FAM229B, LGALS4, RP11-390M11.1, NDUFB7, ECI1, MTHFS, C9orf152, GNGT2, MSANTD1, RPS19BP1, PCNPP2, CHCHD1, NDUFS6, CIAO2A, PAM16, NSA2, RP11-1016B18.1, RP11-66N5.2, RPL34, PI3, COPS9, REX1BD, AC093826.1, ZNF157,
RPL36AL, NDUFB6, COX14, ADGRE1, ACOT8, DPPA4, PROP1, COX17, LSM5, MTLN, ZNF593, RPAIN, PDCD5, REM2, MICOS10, NUDCD2, NANOGP1, RPS12, MCMDC2, RP9, LCN15, POLR1H, CLPSL1, RPL23, RPL39L

Transcription factor: ZNF771 (zinc finger protein 771)
